# cfa-miR-323

Organism: Canis lupus familiaris
Source: miRDB v6.0
Method: targets predicted by MirTarget, scored from 50 to 100; a score above 80 is most likely real

Predicted targets, score 80 to 90 (67):
MTCH2, SGCE, RACGAP1, ULK2, COMMD8, ELF1, PDE4B, PDE4D, MME, FAM114A1, CDC27, IKZF2, PAIP1, SRP9, RFX7, NDST3, CEP20, TRMT10C, LOC485909, BTBD3, AZIN1, KBTBD6, PI4K2A, GCLC, FNIP1,
INTS2, ATF1, ZNF281, CALB1, LOC106558237, SPTLC3, LRRN1, SIRT1, CACNA1C, VTI1A, SEZ6, ODAM, TMEM183A, ARL1, AFTPH, TRAM1L1, FAM13C, PAPPA2, CASP8AP2, APP, MMRN1, RC3H2, ZNF839, TMEM170B, KLHL28,
CKS2, GBE1, LCA5, HECTD2, UBA2, RBM27, ATP11A, CHMP5, OGN, FMR1, ZZZ3, SPINT2, NFYB, KBTBD7, SPPL3, TBC1D23, PPP1R14C

Predicted targets, score 90 to 100 (46):
APPL1, ARHGAP20, ASB7, AUTS2, CENPE, CEP97, CFAP53, CHODL, COQ10B, DNAJC6, EIF1, ENOX1, FAM135A, FBXO28, GJA1, GNA14, GOLIM4, HIPK1, HMGCS1, IFRD1, LHFPL6, LOC487176, LPAR1, MAP3K2, OLFM3,
PBX3, PCDH8, PHLDB2, PPP4R2, PTPN2, PUM1, RD3L, SBNO1, SGK1, SNX31, SPTY2D1, TBL1XR1, THSD7A, TMEFF2, TMEM68, TRPS1, TSLIG2, UBAP2, WDR41, ZNF148, ZNF565

Transcript models since retired from RefSeq, score 80 or more (159):
XM_003432525, XM_003433561, XM_003639968, XM_005615505, XM_005615506, XM_005616651, XM_005617672, XM_005617675, XM_005617677, XM_005617679, XM_005617680, XM_005619807, XM_005621511, XM_005621512, XM_005621897, XM_005622275, XM_005623360, XM_005623887, XM_005626917, XM_005627034, XM_005627035, XM_005627037, XM_005627039, XM_005627560, XM_005627562,
XM_005627842, XM_005628337, XM_005628338, XM_005628742, XM_005629271, XM_005629272, XM_005629273, XM_005629395, XM_005629396, XM_005630629, XM_005630630, XM_005630631, XM_005630632, XM_005632016, XM_005632017, XM_005632018, XM_005632019, XM_005633310, XM_005633311, XM_005633919, XM_005633924, XM_005634590, XM_005634591, XM_005635768, XM_005637877,
XM_005637882, XM_005637935, XM_005637936, XM_005637937, XM_005637938, XM_005637939, XM_005637940, XM_005638725, XM_005638728, XM_005638731, XM_005639587, XM_005639941, XM_005640615, XM_014106348, XM_014106662, XM_014106766, XM_014106773, XM_014106774, XM_014106775, XM_014106784, XM_014107070, XM_014107071, XM_014108292, XM_014108297, XM_014108298,
XM_014108301, XM_014108587, XM_014108654, XM_014108655, XM_014108656, XM_014108657, XM_014108658, XM_014108659, XM_014108661, XM_014108729, XM_014109582, XM_014109866, XM_014109994, XM_014109998, XM_014110005, XM_014110008, XM_014110015, XM_014110036, XM_014110079, XM_014110199, XM_014110200, XM_014110201, XM_014110380, XM_014110382, XM_014110707,
XM_014110708, XM_014110709, XM_014110710, XM_014111087, XM_014111089, XM_014111090, XM_014111091, XM_014112023, XM_014112256, XM_014112258, XM_014112817, XM_014113101, XM_014113102, XM_014113103, XM_014113430, XM_014113704, XM_014113707, XM_014114456, XM_014114907, XM_014115679, XM_014116488, XM_014117575, XM_014117812, XM_014117992, XM_014118027,
XM_014118028, XM_014118106, XM_014118107, XM_014118509, XM_014118591, XM_014118592, XM_014119583, XM_014119584, XM_014119616, XM_014119617, XM_014119673, XM_014119674, XM_014119676, XM_014119677, XM_014119679, XM_014120231, XM_014120784, XM_014121566, XM_014121567, XM_014122479, XM_014122749, XM_534280, XM_535589, XM_535606, XM_537580,
XM_538815, XM_539798, XM_540977, XM_545140, XM_843457, XM_846459, XM_850902, XM_860226, XM_862860
